GO term: xylulose metabolic process
Species: Caenorhabditis elegans
Database: Gene Ontology annotations
Description: The chemical reactions and pathways involving xylulose, the ketopentose threo-2-pentulose.
Identifier: GO:0005997
Synonyms: xylulose metabolism
Parent terms: is a pentose metabolic process
Child terms with annotated genes: xylulose catabolic process (1)
Aspect: biological process
Evidence codes: IBA biological aspect of ancestor; ISS sequence or structural similarity

Genes annotated directly (2):
- dhs-21 (L-xylulose reductase): involved in, ISS; IBA
- R08D7.7 (putative sugar kinase R08D7.7): involved in, IBA
